# apelin signaling pathway

Organism: Homo sapiens
Source: Rat Genome Database Pathway Ontology annotations
Evidence codes: ISS sequence or structural similarity

The apelin signaling pathway plays a role in the vascular, cardiac, bone and digestive systems as well as in the brain.

Genes annotated directly (2):
- APLN (apelin): ISS PMID:14645236
- APLNR (apelin receptor): ISS PMID:14645236

Identifier: PW:0000459
Parent terms: is a peptide and protein hormone signaling pathway
